# U6 snRNA binding

Organism: Caenorhabditis elegans
Source: Gene Ontology annotations
Aspect: molecular function
Evidence codes: IBA biological aspect of ancestor; IEA electronic annotation

Binding to a U6 small nuclear RNA (U6 snRNA).

Genes annotated directly (4):
- lsm-4 (putative U6 snRNA-associated Sm-like protein LSm4): enables, IBA
- prp-4 (Pre-mRNA processing factor 4 (PRP4)-like domain-containing protein): enables, IBA
- prp-8 (Pre-mRNA-splicing factor 8 homolog): enables, IEA
- rbm-22 (Pre-mRNA-splicing factor RBM22): enables, IBA

Identifier: GO:0017070
Parent terms: is a snRNA binding
